Organism: Xenopus laevis
Source: Alliance of Genome Resources disease annotations
Evidence codes: IEA electronic annotation

Associated genes (2):
- glud1.L (glutamate dehydrogenase 1 L homeolog): implicated via orthology, IEA based on GLUD1 (Hsa)
- glud1.S (glutamate dehydrogenase 1 S homeolog): implicated via orthology, IEA based on GLUD1 (Hsa)

Disease: familial hyperinsulinemic hypoglycemia 6
A hyperinsulinemic hypoglycemia characterized by autosomal dominant inheritance of excessive insulin secretion, asymptomatic hyperammonemia and episodes of hypoglycemia induced by fasting or protein rich meals that has material basis in mutation in the GLUD1 gene on chromosome 10q23.3.
Identifier: DOID:0070217
Synonyms: GLUD1-RELATED CONDITION; HHF6; HI/HA syndrome; hyperinsulinism-hyperammonemia syndrome
Parent terms: is a autosomal dominant disease; is a hyperinsulinemic hypoglycemia
